# E2F4 mouse

Organism: Mus musculus
Source: Enrichr library TRRUST Transcription Factors 2019
Set type: curated targets of a transcription factor
Resource: https://www.grnpedia.org/trrust/

Genes (10):
Rb1, Fgf2, Mycn, Brca1, Plk4, Mybl2, E2f2, Stmn1, Map1lc3b, Rad51
